# hypoxanthine metabolic process

Organism: Rattus norvegicus
Source: Gene Ontology annotations
Aspect: biological process
Evidence codes: IBA biological aspect of ancestor; IDA direct assay; IEA electronic annotation; ISO sequence orthology

The chemical reactions and pathways involving hypoxanthine, 6-hydroxy purine, an intermediate in the degradation of adenylate. Its ribonucleoside is known as inosine and its ribonucleotide as inosinate.

Genes annotated directly (1):
- Hprt1 (hypoxanthine phosphoribosyltransferase 1): acts upstream of or within, ISO | involved in, IDA PMID:6206848; IBA; IEA; ISO

Further genes annotated to more specific terms (7):
Ada, Xdh, Prps1, Prps1l3, Urad, Prps1l1, Urah

Identifier: GO:0046100
Synonyms: hypoxanthine metabolism
Parent terms: is a purine nucleobase metabolic process
Child terms with annotated genes: hypoxanthine catabolic process (3); hypoxanthine biosynthetic process (5)
